Compound: DIGITOXIGENIN
Species: Homo sapiens
Database: DGIdb

Targets (4):
- PAX8 (paired box 8): DTC
- IDH1 (isocitrate dehydrogenase (NADP(+)) 1): DTC
- GLP1R (glucagon like peptide 1 receptor): DTC
- NFE2L2 (NFE2 like bZIP transcription factor 2): DTC
